Relations of Homo sapiens SWT1 in MSigDB transcription factor motif sets, through Pathway Commons

SWT1 has its expression controlled by FOXO4; HNF1A; LEF1; MAZ; POU1F1; RUNX1; RUNX2; SPI1.